Organism: Homo sapiens
Source: Enrichr library Jensen TISSUES (part 2 of 2)
Set type: genes or proteins expressed in a tissue or cell type
Resource: http://tissues.jensenlab.org/

Genes, continued:
MRPL40 MRPL41 MRPL45 MRPL47 MRPL48 MRPL50 MRPL52 MRPL53 MRPL57 MRPL9 MRPS10 MRPS11 MRPS14 MRPS15 MRPS18A MRPS18B MRPS23 MRPS25 MRPS26 MRPS33 MRPS34 MRPS35 MRPS5 MSANTD3-TMEFF1 MSH3
MSH5 MSI1 MSL1 MSMO1 MSN MSRB1 MSRB2 MT-ND6 MT4 MTA1 MTARC1 MTARC2 MTCH1 MTCH2 MTDH MTHFD1 MTHFR MTHFS MTIF3 MTM1 MTMR6 MTOR MTPN MTR MTREX
MTRFR MTSS1 MTSS2 MUC19 MUC3A MUS81 MUTYH MVP MXI1 MXRA5 MXRA7 MXRA8 MYBL2 MYC MYCBP2 MYCBPAP MYD88 MYDGF MYG1 MYH10 MYH14 MYH4 MYH7B MYH9 MYL10
MYL12A MYL12B MYL6 MYL6B MYL9 MYLK MYLK3 MYO10 MYO18B MYO1F MYO7B MYO9A MYO9B MYRF MYT1 MZB1 N4BP2L2 NAA10 NAA16 NAA20 NAA50 NAA60 NAAA NAALADL2 NAB2
NACC1 NADK NAE1 NAGK NAGLU NAMPT NAMPTP1 NANS NAP1L1 NAPA NAPRT NARF NARS1 NASP NAT10 NAT16 NAT9 NAXD NBEA NBEAL1 NBL1 NBR1 NCAM1 NCAPD3 NCAPG2
NCBP2 NCK2 NCKAP1 NCKAP1L NCKIPSD NCLN NCOA1 NCOA3 NCOA4 NCOA7 NCOR2 NCSTN NDE1 NDEL1 NDFIP1 NDRG1 NDRG2 NDRG3 NDRG4 NDST1 NDUFA1 NDUFA10 NDUFA11 NDUFA12 NDUFA13
NDUFA2 NDUFA5 NDUFA7 NDUFA9 NDUFAB1 NDUFAF3 NDUFAF5 NDUFAF7 NDUFB1 NDUFB10 NDUFB11 NDUFB2 NDUFB3 NDUFB4 NDUFB5 NDUFB6 NDUFB7 NDUFB8 NDUFB9 NDUFC1 NDUFC2 NDUFS1 NDUFS2 NDUFS3 NDUFS4
NDUFS5 NDUFS6 NDUFS8 NDUFV1 NDUFV2 NECAB1 NECAB3 NECTIN2 NEDD1 NEDD8 NEFH NEIL1 NEK7 NEK9 NELFB NES NET1 NEU1 NFAM1 NFATC4 NFE2L1 NFE2L2 NFIB NFIC NFIL3
NFKBIA NFU1 NGFR NGLY1 NGRN NHERF1 NHP2 NIBAN2 NIFK NIN NINL NIPA2 NIPAL1 NIPSNAP1 NIPSNAP2 NISCH NIT1 NKAIN4 NKAP NKIRAS2 NKTR NLGN1 NLRX1 NMB NME1-NME2
NME4 NME7 NNAT NNMT NOAZFP NOB1 NOL11 NOL12 NOL3 NOL4L NOL6 NOL7 NOL9 NOLC1 NOM1 NOMO1 NOMO2 NONO NOP10 NOP2 NOP53 NOP56 NOS1AP NOSIP NOTCH2
NOTCH2NLA NOTCH3 NOTCH4 NPC2 NPDC1 NPEPL1 NPEPPS NPHP3 NPLOC4 NPM1 NPPA NPR1 NPRL2 NPTX2 NPY NQO2 NR1H4 NR2C2 NR2F1 NR2F2 NR3C1 NR4A2 NR4A3 NRBP2 NRCAM
NRDC NREP NRK NRSN2 NSA2 NSDHL NSFL1C NSMCE4A NSRP1 NT5C NT5C1B NT5C2 NT5C3B NT5E NTAN1 NUBP2 NUBPL NUCB1 NUCB2 NUCKS1 NUCLEOLIN NUDCD1 NUDT1 NUDT12 NUDT3
NUDT4 NUF2 NUMB NUMBL NUP210L NUP43 NUP50 NUP93 NUPR1 NUTM2F NXF1 NXN NXPE1 NXPH3 NXPH4 NYAP2 OAS3 OAT OAZ1 OBSL1 OCA2 OCIAD1 OCSTAMP OFD1 OGDH
OGFOD1 OGFR OGT OLA1 ONECUT2 OPTN OR10G7 OR52K1 OR5T3 OR7A10 ORAI3 OS9 OSBP OSBPL1A OSBPL8 OTUD4 OTUD6B OVOL2 OVOL3 OXA1L OXCT1 P2RY6 P3H4 P4HB P4HTM
PA2G4 PABPC4 PACS1 PACSIN2 PADI1 PAGE3 PAK1IP1 PAK4 PALLD PAM PAM16 PAN3 PAPOLA PAPSS2 PAQR4 PAQR6 PARK7 PARL PARP1 PARP10 PARP4 PARP8 PATJ PAXBP1 PBX1
PBX2 PBX3 PBXIP1 PCBD1 PCBP1 PCBP2 PCBP4 PCCB PCDH10 PCDH11X PCDH12 PCDHGC4 PCF11 PCGF3 PCID2 PCM1 PCMT1 PCNA PCNP PCNX4 PCP4 PDAP1 PDCD10 PDCD4 PDCD5
PDCD6 PDCD6IP PDCL PDCL2 PDCL3 PDE12 PDE2A PDE5A PDE6C PDE8A PDGFC PDGFD PDGFRA PDHB PDIA3 PDIA4 PDIA5 PDIA6 PDK4 PDLIM4 PDXDC1 PDXK PDZD9 PEA15 PEBP1
PEF1 PEG10 PEG3 PELI1 PELP1 PENK PEPD PER1 PER2 PER3 PEX12 PFDN2 PFDN4 PFDN5 PFDN6 PFKFB3 PFKFB4 PFKL PFKM PFN1 PGAM1 PGAM4 PGAP1 PGAP2 PGAP3
PGBD2 PGK1 PGLS PGM1 PGM2 PGRMC1 PGRMC2 PHACTR1 PHACTR2 PHB1 PHB2 PHC2 PHF1 PHF10 PHF11 PHF20 PHF20L1 PHF3 PHF6 PHKB PHLDA1 PHLDB1 PHLDB2 PHPT1 PHYH
PHYHIP PI4KA PI4KB PIANP PIAS1 PICALM PID1 PIGK PIGO PIGR PIGT PIGV PIH1D1 PIK3C2A PIK3IP1 PIK3R1 PILRB PIM2 PIN4 PINK1 PIP PIP4K2B PIP4K2C PIPOX PITHD1
PITPNA PITPNB PITPNM1 PITPNM2 PITX2 PIWIL1 PIWIL4 PJA1 PJA2 PJVK PKD2 PKHD1L1 PKIA PKIG PKM PLA2G2C PLAAT4 PLAGL1 PLAT PLAUR PLCD1 PLCD3 PLCE1 PLCL2 PLCXD1
PLD2 PLD3 PLEC PLEK2 PLEKHA7 PLEKHB2 PLEKHG5 PLEKHG6 PLEKHH2 PLEKHJ1 PLEKHM1 PLEKHM2 PLEKHO1 PLEKHO2 PLIN2 PLIN3 PLK3 PLOD1 PLOD3 PLP2 PLPBP PLPP1 PLPP3 PLPP7 PLPPR2
PLS3 PLSCR3 PLSCR4 PLTP PLXNB2 PMP2 PMP22 PMPCA PMPCB PNISR PNKD PNKP PNLDC1 PNMA1 PNMA3 PNPLA6 PNPO PNPT1 PNRC1 PNRC2 POC1B POFUT2 POFUT3 POGZ POLB
POLD1 POLDIP3 POLE3 POLG POLL POLR1D POLR2A POLR2B POLR2F POLR2G POLR2H POLR2J POLR2J3 POLR2K POLR2L POLR3E POLR3H POLR3K POM121 POM121C POMP PON2 POR POTEF POU1F1
POU6F2 PP2D1 PPA1 PPA2 PPARA PPCS PPHLN1 PPIB PPIF PPIG PPIH PPIL3 PPIL4 PPM1A PPM1G PPM1K PPME1 PPP1CB PPP1CC PPP1R10 PPP1R11 PPP1R13B PPP1R14A PPP1R15A PPP1R3B
PPP2CA PPP2CB PPP2R1A PPP2R5A PPP2R5B PPP2R5D PPP3CA PPP3CB PPP4R1 PPP4R3A PPP4R3B PPP6C PPP6R1 PPP6R2 PPP6R3 PPRC1 PPT1 PPT2 PRADC1 PRAF2 PRAM1 PRCC PRCP PRDM11 PRDM14
PRDM15 PRDM4 PRDX1 PRDX2 PRDX3 PRDX5 PRDX6 PRELID1 PRELID3B PREPL PRICKLE1 PRICKLE2 PRICKLE4 PRKACA PRKACG PRKAG1 PRKAR1A PRKAR1B PRKAR2A PRKAR2B PRKCQ PRKCSH PRKG1 PRMT1 PRMT9
PRNP PROSER2 PRPF19 PRPF3 PRPF38A PRPF40A PRPF6 PRPF8 PRPS2 PRPSAP1 PRR12 PRR13 PRR14 PRR4 PRRC2B PRRC2C PRRT3 PRRX2 PRSS23 PRSS48 PRSS54 PRTFDC1 PRX PRXL2B PSAP
PSD4 PSENEN PSG1 PSMA1 PSMA2 PSMA3 PSMA4 PSMA5 PSMA6 PSMA7 PSMB1 PSMB2 PSMB3 PSMB4 PSMB5 PSMB6 PSMB7 PSMC1 PSMC2 PSMC3 PSMC4 PSMC5 PSMC6 PSMD1 PSMD10
PSMD11 PSMD13 PSMD14 PSMD2 PSMD3 PSMD4 PSMD6 PSMD8 PSMD9 PSME1 PSME2 PSMF1 PSMG1 PSMG2 PSTK PTAFR PTBP1 PTBP3 PTCHD3 PTDSS1 PTGES3 PTGES3L-AARSD1 PTGR1 PTK2 PTOV1
PTP4A1 PTP4A2 PTPN11 PTPN12 PTPN13 PTPN18 PTPN6 PTPN7 PTPRA PTRH2 PTRHD1 PTS PTTG1IP PUF60 PUM1 PUM2 PURA PUS7 PVR PXDC1 PYCR1 PYGO1 PYGO2 PYM1 Q9UHT3
QARS QDPR QKI QNG1 QPCT QRICH1 QSOX1 R3HCC1 R3HDM2 R3HDM4 RAB10 RAB11A RAB11FIP5 RAB13 RAB14 RAB1A RAB1B RAB20 RAB23 RAB27A RAB2B RAB31 RAB33B RAB3A RAB3GAP1
RAB3GAP2 RAB3IL1 RAB4BP RAB5A RAB5C RAB6A RAB6C RAB7A RAB8A RAB9A RABGAP1 RABL3 RABL6 RAC1 RACK1 RAD21 RAD23A RAD23B RAD54L RAD9A RAF1 RALB RALBP1 RALGDS RALY
RAMP1 RAN RANBP1 RANBP2 RANBP3 RANBP6 RANBP9 RANGAP1 RAP1A RAP1B RAP1GAP RAP1GDS1 RAPGEF3 RARRES2 RARS2 RASA1 RASA4 RASAL3 RASEF RASGRP2 RBBP7 RBBP8NL RBFOX2 RBIS RBM10
RBM14 RBM17 RBM23 RBM25 RBM26 RBM3 RBM38 RBM39 RBM42 RBM47 RBM5 RBM6 RBM7 RBM8A RBMS1 RBMS3 RBMX2 RBMXL3 RBP1 RBPMS RCAN1 RCBTB1 RCC1L RCN1 RCN2
RCOR1 RCOR2 RCSD1 RDH11 RDX REC114 REEP3 REEP5 REG3G RELA RELN REM1 REPIN1 RER1 RERE RERG RETREG2 RETREG3 RETSAT REV1 REXO2 RFPL1 RFTN2 RFX5 RGCC
RGN RGR RGS1 RGS18 RGS2 RGS22 RGS3 RGS5 RGS6 RHBDD2 RHBDD3 RHCE RHD RHEB RHNO1 RHOA RHOB RHOBTB1 RHOBTB3 RHOC RHOF RHOQ RHOT1 RIBC1 RICTOR
RIGI RIMBP2 RIMS1 RIMS2 RIN1 RING1 RINT1 RIOX2 RIPOR1 RIPOR3 RIPPLY3 RMC1 RMDN3 RNASE1 RNASEH2C RNASEK-C17orf49 RND3 RNF10 RNF11 RNF114 RNF115 RNF122 RNF126 RNF128 RNF13
RNF135 RNF167 RNF31 RNF32 RNF4 RNF44 RNF5 RNF7 RNH1 RNPEP RNPEPL1 RNPS1 RO60 ROCK1 ROGDI ROMO1 RPA1 RPA3 RPAIN RPE RPF2 RPGR RPL10 RPL10A RPL11
RPL14 RPL15 RPL17-C18orf32 RPL18 RPL18A RPL19 RPL21 RPL22 RPL23 RPL24 RPL26L1 RPL27 RPL27A RPL28 RPL30 RPL32 RPL34 RPL35 RPL35A RPL36 RPL36A RPL36AL RPL37 RPL37A RPL38
RPL39 RPL4 RPL41 RPL5 RPL6 RPL8 RPL9 RPLP0 RPLP1 RPLP2 RPN1 RPN2 RPP30 RPRD2 RPS10 RPS11 RPS13 RPS14 RPS15 RPS15A RPS16 RPS17 RPS18 RPS19 RPS19BP1
RPS20 RPS21 RPS23 RPS24 RPS25 RPS26 RPS27A RPS27L RPS28 RPS29 RPS3 RPS3A RPS4X RPS4Y1 RPS5 RPS6 RPS6KA1 RPS6KA2 RPS7 RPS8 RPS9 RPUSD3 RRAGA RRAGC RRBP1
RRP1 RRS1 RSAD1 RSF1 RSL1D1 RSL24D1 RSPH1 RSPH10B RSPH10B2 RSPH4A RSPH6A RSPO2 RSRC2 RSRP1 RSU1 RTBDN RTCB RTF1 RTKN RTL6 RTN3 RTN4 RTRAF RUFY1 RUFY3
RUSC2 RUVBL1 RWDD1 RXRA RXRB RYK S100A10 S100A11 S100A13 S100A4 S100A5 SAA1 SACK1A SACK1B SACM1L SAFB SAFB2 SAMD10 SAMD11 SAMD9 SAMM50 SANBR SAP18 SAPCD1 SAR1A
SAR1B SARAF SARNP SARS1 SART1 SART3 SASH3 SAT1 SATB1 SATL1 SBF2 SBNO1 SBNO2 SC5D SCAF1 SCAF11 SCAMP2 SCAMP3 SCAND3 SCAP SCARB1 SCD SCD5 SCFD1 SCG2
SCGB1C1 SCLT1 SCMH1 SCN10A SCN1B SCN3B SCNM1 SCNN1A SCO2 SCOC SCP2 SCPEP1 SCRN1 SCRN3 SCYL1 SCYL2 SDC3 SDC4 SDCBP SDF4 SDHAF1 SDHAF3 SDHAF4 SDHB SDHC
SDHD SDK1 SDR39U1 SEBOX SEC11A SEC11C SEC13 SEC14L1 SEC14L2 SEC16A SEC16B SEC23A SEC24A SEC24C SEC31A SEC61A1 SEC61B SEC61G SEC62 SEC63 SECISBP2 SECISBP2L SEL1L SELENOF SELENOK
SELENOS SELENOT SELENOW SEM1 SEMA3F SEMA3G SEMA4A SEMA4B SEMA4C SEMA6A SEPTIN2 SEPTIN4 SEPTIN5 SEPTIN6 SEPTIN7 SEPTIN9 SERBP1 SERF1A SERF1B SERGEF SERHL2 SERINC1 SERINC3 SERINC5 SERP1
SERP2 SERPINA5 SERPINB12 SERPINB6 SERPINF1 SERPING1 SERPINI1 SERTAD1 SET SETD2 SETD3 SETD5 SETD9 SETDB1 SF1 SF3A1 SF3B1 SF3B2 SF3B3 SF3B5 SF3B6 SFPQ SFRP5 SFSWAP SFT2D1
SFXN3 SFXN5 SGCE SGIP1 SGK1 SGSM2 SGSM3 SH2B1 SH2B2 SH2B3 SH2D3A SH3BGRL SH3BGRL3 SH3BP5 SH3GL1 SH3RF2 SH3YL1 SHANK2 SHARPIN SHC1 SHISA3 SHISA4 SHISA5 SHISAL2B SHKBP1
SHLD2 SHMT2 SHOC2 SIAH1 SIAH2 SIGMAR1 SIK1 SINHCAF SIPA1L2 SIRT2 SIRT3 SKA2 SKA3 SKAP2 SKIC8 SKP1 SLAMF7 SLC10A1 SLC10A7 SLC11A2 SLC12A7 SLC15A4 SLC16A7 SLC16A9 SLC17A8
SLC19A2 SLC1A5 SLC22A14 SLC22A9 SLC23A2 SLC24A4 SLC25A1 SLC25A14 SLC25A18 SLC25A20 SLC25A22 SLC25A3 SLC25A36 SLC25A37 SLC25A4 SLC25A47 SLC25A5 SLC25A51 SLC25A6 SLC26A2 SLC26A7 SLC26A9 SLC28A1 SLC29A3 SLC2A1
SLC2A3 SLC30A1 SLC30A8 SLC30A9 SLC35A2 SLC35B1 SLC35E2A SLC35E2B SLC37A3 SLC38A10 SLC38A11 SLC38A2 SLC39A1 SLC39A11 SLC39A13 SLC39A14 SLC39A4 SLC39A6 SLC3A2 SLC40A1 SLC43A3 SLC44A1 SLC44A3 SLC47A1 SLC47A2
SLC49A4 SLC4A1 SLC4A1AP SLC50A1 SLC5A12 SLC66A2 SLC6A17 SLC6A8 SLC71A2 SLC7A1 SLC7A6 SLC7A8 SLC8B1 SLCO2A1 SLCO4C1 SLCO6A1 SLF1 SLF2 SLIRP SLIT2 SLTM SMAD2 SMAP2 SMARCA2 SMARCA4
SMARCA5 SMARCC2 SMARCD1 SMARCE1 SMC1A SMC5 SMDT1 SMG1 SMG5 SMIM29 SMN1 SMOX SMPD4 SMPDL3A SMS SMTNL2 SMYD2 SNAPC5 SNAPIN SND1 SNF8 SNHG32 SNN SNRNP200 SNRNP27
SNRNP48 SNRNP70 SNRPA SNRPA1 SNRPB SNRPB2 SNRPC SNRPD1 SNRPD2 SNRPD3 SNRPF SNRPG SNTA1 SNU13 SNUPN SNW1 SNX1 SNX10 SNX17 SNX19 SNX22 SNX25 SNX27 SNX32 SNX5
SOAT1 SOCS3 SOD1 SOD2 SON SORBS2 SORBS3 SP8 SPAG17 SPAG7 SPAG8 SPAG9 SPANXB1 SPANXD SPARC SPARCL1 SPATA16 SPATA18 SPATA20 SPATA2L SPATA31G1 SPATA7 SPATA9 SPCS1 SPCS2
SPDYA SPG11 SPG21 SPG7 SPIDR SPIN1 SPINK4 SPINT2 SPMIP4 SPMIP5 SPNS1 SPOCK1 SPOCK2 SPON2 SPOP SPPL2A SPRED1 SPRY1 SPRY2 SPRYD3 SPTAN1 SPTBN1 SPTBN4 SPTLC3 SPTSSA
SQLE SQSTM1 SRC SREBF1 SREBF2 SREK1 SRF SRFBP1 SRGN SRI SRL SRM SRP14 SRP19 SRP68 SRP72 SRP9 SRPK2 SRPK3 SRPRA SRPX SRRD SRRM1 SRRM2 SRRT
SRSF1 SRSF11 SRSF2 SRSF3 SRSF4 SRSF5 SRSF6 SRSF9 SS18 SSB SSBP1 SSBP2 SSH1 SSR1 SSR2 SSR4 SSRP1 SSX1 SSX4 ST13 ST14 ST3GAL4 ST3GAL5 ST6GAL1 ST6GALNAC2
ST8SIA6 STAB1 STAB2 STAG2 STAMBP STAR STARD3NL STARD7 STAT3 STAT5B STAU1 STEAP3 STEAP4 STEEP1 STIL STIP1 STK26 STK32B STK40 STOM STOX1 STRA13 STRAP STX10 STX12
STX19 STX8 STXBP1 SUB1 SUCLG1 SUCLG2 SUCO SUDS3 SUGCT SUGP2 SUGT1 SULT1C3 SULT4A1 SUMF2 SUMO1 SUMO3 SUMO4 SUN1 SUN2 SUPT16H SUPT5H SUPT6H SUPV3L1 SURF1 SUSD5
SUSD6 SUZ12 SV2A SYCN SYCP3 SYF2 SYN1 SYNE2 SYNPO SYP SYPL1 SYT13 SYT14 SYT4 SYVN1 SZRD1 TAB2 TACC1 TADA3 TAF11 TAF13 TAF15 TAF6 TAF7 TAF9
TAFA4 TAGLN TALDO1 TAMALIN TANK TAOK1 TAP1 TAPBP TARBP1 TARDBP TARS1 TARS2 TARS3 TASOR TATDN1 TATDN2 TAX1BP1 TBC1D10A TBC1D14 TBC1D17 TBC1D2 TBC1D22B TBC1D4 TBC1D5 TBC1D8
TBC1D8B TBC1D9B TBCA TBCB TBK1 TBKBP1 TBL1XR1 TBL2 TBX21 TBX3 TCAF1 TCEA1 TCEAL1 TCEAL3 TCEAL4 TCEAL9 TCEANC2 TCF20 TCF25 TCF3 TCF4 TCF7L1 TCIRG1 TCOF1 TCP1
TCTN3 TDRD9 TEAD3 TECPR1 TECR TECRL TEDC1 TEK TENT4A TENT5A TEPSIN TERF1 TERF2 TERF2IP TERT TESPA1 TET2 TET3 TEX2 TEX261 TEX35 TFAP4 TFDP2 TFE3 TFEB
TFF1 TFPT TFRC TGFBI TGFBR2 TGFBR3 TGM7 TGOLN2 TH THAP11 THAP4 THAP7 THBS1 THOC2 THOC7 THY1 TIAL1 TICAM2 TIGD4 TIGD5 TIGD6 TIGD7 TIMM13 TIMM17A TIMM17B
TIMM21 TIMM22 TIMM23B TIMM8A TIMM8B TIMM9 TIMMDC1 TIMP1 TIMP2 TIMP3 TINF2 TIPARP TIPE3 TIRAP TJP1 TK1 TK2 TKT TLCD3B TLE1 TLE2 TLE5 TLK1 TLK2 TLN1
TM2D3 TM4SF1 TM6SF2 TM7SF2 TM9SF2 TM9SF3 TM9SF4 TMA7 TMBIM6 TMC6 TMCO1 TMED1 TMED10 TMED2 TMED9 TMEM109 TMEM115 TMEM117 TMEM123 TMEM128 TMEM130 TMEM131 TMEM134 TMEM147 TMEM14B
TMEM150A TMEM165 TMEM176A TMEM18 TMEM184C TMEM196 TMEM203 TMEM214 TMEM222 TMEM230 TMEM243 TMEM248 TMEM25 TMEM254 TMEM263 TMEM43 TMEM44 TMEM50B TMEM53 TMEM59 TMEM59L TMEM63B TMEM68 TMEM70 TMEM80
TMEM92 TMEM97 TMEM9B TMIE TMPRSS11A TMPRSS15 TMSB10 TMSB4X TMSB4Y TMT1A TMTC1 TMTC3 TMUB1 TMX2 TMX3 TMX4 TNFRSF10B TNFRSF10C TNFRSF12A TNFRSF14 TNFRSF1B TNIP2 TNKS TNKS2 TNPO1
TNPO2 TNPO3 TNRC6A TNS1 TNS2 TNS3 TOB1 TOB2 TOLLIP TOMM20 TOMM34 TOMM40 TOMM7 TOMM70 TOP1 TOPORS TOR1AIP2 TOR3A TP53BP2 TP53I11 TPD52L1 TPD52L2 TPI1 TPM2 TPM4
TPMT TPP1 TPR TPRKB TPRN TPT1 TRA2B TRAF4 TRAK2 TRAM1 TRAPPC12 TRAPPC14 TRAPPC2 TRAPPC2L TRAPPC3 TRAPPC4 TRIAP1 TRIB1 TRIM13 TRIM28 TRIM38 TRIM44 TRIM51 TRIM63 TRIM7
TRIM8 TRIOBP TRIP12 TRIP6 TRIR TRMT11 TRMT61A TRPV6 TRUB1 TSC1 TSC2 TSC22D1 TSC22D3 TSC22D4 TSEN15 TSEN34 TSG101 TSHZ2 TSLIG2 TSLIG3A TSNAX TSPAN13 TSPAN3 TSPAN7 TSPOAP1
TSPYL1 TSPYL2 TSPYL5 TSR3 TSSK3 TST TTBK1 TTC14 TTC19 TTC23 TTC3 TTI1 TTN TTYH2 TUB TUBA1A TUBA4A TUBB TUBB4A TUBB6 TUFM TUSC2 TUT1 TWF2 TWIST1
TXN TXN2 TXNDC11 TXNDC15 TXNDC17 TXNIP TXNL1 TXNL4A TXNRD1 TXNRD2 TYK2 TYMS TYRO3 TYROBP TYW5 U2AF1 U2AF2 UAP1 UBA1 UBA2 UBA52 UBA6 UBAP1 UBAP2 UBAP2L
UBB UBC UBE2B UBE2C UBE2D1 UBE2D3 UBE2E1 UBE2E2 UBE2E3 UBE2F UBE2G1 UBE2I UBE2L3 UBE2L6 UBE2O UBE2Q1 UBE2Q2 UBE2V1 UBE2V2 UBE2Z UBE3A UBE3D UBE4B UBL3 UBL4A
UBL5 UBN1 UBQLN1 UBR1 UBR3 UBTD1 UBTF UBXN11 UBXN4 UBXN6 UCHL3 UCMA UCP2 UFC1 UFD1 UFM1 UFSP2 UGCG UGGT2 UGP2 UHMK1 ULK4 UNC119 UNC13A UNC13C
UNC45A UNC50 UNC80 UNG UPK3B UQCR10 UQCR11 UQCRB UQCRC1 UQCRC2 UQCRFS1 UQCRH UQCRQ URM1 UROD UROS USB1 USE1 USO1 USP11 USP14 USP22 USP24 USP33 USP34
USP36 USP4 USP47 USP48 USP5 USP6NL USP7 USP9X USPL1 UTP14A UTP23 UTP6 UTY UXT VAMP2 VAMP3 VAMP4 VAPB VAT1L VCAM1 VCAN VCL VCP VCY1B VDAC1
VDAC2 VDAC3 VDR VEGFA VGF VGLL4 VIM VIRMA VKORC1 VMP1 VOPP1 VPS13A VPS16 VPS26A VPS26B VPS28 VPS36 VPS37B VPS37C VPS39 VPS4A VPS51 VPS52 VPS72 VTI1A
VWA1 WARS1 WASF2 WASF3 WASHC2A WASHC4 WBP1L WBP2 WDR1 WDR13 WDR17 WDR26 WDR41 WDR43 WDR45 WDR45B WDR55 WDR6 WDR73 WDR77 WDR82 WDR83 WDR83OS WHR1 WHRN
WIF1 WIPF1 WIPF2 WIPI2 WIZ WLS WNK1 WNK2 WNK4 WNT10B WNT3A WSB1 WSB2 WTAP WWC1 WWC2 WWP1 WWP2 XAGE2 XAGE5 XBP1 XKR8 XPC XPNPEP1 XPNPEP3
XPO1 XPO5 XPO6 XPO7 XPOT XRCC1 XRCC5 XRCC6 YARS1 YBX1 YBX3 YEATS2 YEATS4 YIPF1 YIPF2 YIPF3 YIPF6 YJU2B YLPM1 YME1L1 YPEL5 YS003 YTHDC1 YTHDF1 YTHDF2
YWHAB YWHAE YWHAH YWHAQ YWHAZ YY1 YY1AP1 ZBED1 ZBED10P ZBTB16 ZBTB20 ZBTB22 ZBTB38 ZBTB4 ZBTB44 ZBTB9 ZC3H11A ZC3H15 ZC3H6 ZC3H7A ZC3H7B ZCCHC24 ZCCHC9 ZCRB1 ZDBF2
ZDHHC11 ZDHHC19 ZDHHC5 ZDHHC6 ZDHHC7 ZDHHC8 ZFAND2B ZFAND3 ZFAND4 ZFAND5 ZFAND6 ZFC3H1 ZFP36 ZFP36L1 ZFP36L2 ZFP64 ZFP69 ZFR ZFYVE16 ZGRF1 ZIC2 ZIM3 ZMAT2 ZMIZ1 ZMIZ2
ZMYM2 ZMYM3 ZMYM6 ZMYND11 ZMYND8 ZNF14 ZNF146 ZNF148 ZNF181 ZNF189 ZNF207 ZNF212 ZNF219 ZNF221 ZNF230 ZNF236 ZNF266 ZNF28 ZNF30 ZNF300 ZNF32 ZNF326 ZNF331 ZNF354C ZNF384
ZNF385A ZNF385B ZNF410 ZNF419 ZNF426 ZNF428 ZNF440 ZNF442 ZNF444 ZNF451 ZNF462 ZNF485 ZNF503 ZNF511 ZNF512B ZNF521 ZNF526 ZNF546 ZNF547 ZNF551 ZNF554 ZNF562 ZNF563 ZNF565 ZNF573
ZNF574 ZNF579 ZNF581 ZNF594 ZNF595 ZNF605 ZNF607 ZNF609 ZNF624 ZNF629 ZNF641 ZNF646 ZNF669 ZNF670 ZNF678 ZNF680 ZNF687 ZNF692 ZNF7 ZNF704 ZNF706 ZNF721 ZNF75A ZNF75D ZNF76
ZNF768 ZNF786 ZNF791 ZNF80 ZNF813 ZNF816 ZNF823 ZNF83 ZNF91 ZNFX1 ZNG1F ZNHIT1 ZNRF2 ZNRF4 ZRANB1 ZRANB2 ZRSR2P1 ZSCAN22 ZSCAN29 ZSWIM5 ZSWIM8 ZUP1 ZYG11A ZYX

Gene set: Adrenal_cortex
